Organism: Homo sapiens
Source: Enrichr library Cancer Cell Line Encyclopedia
Set type: genes highly expressed in a cancer cell line relative to other lines
Resource: https://portals.broadinstitute.org/ccle/home

Genes (121):
- ACVRL1 (activin A receptor like type 1)
- ADAMTS16 (ADAM metallopeptidase with thrombospondin type 1 motif 16)
- ADGRG2 (adhesion G protein-coupled receptor G2)
- ADRA1D (adrenoceptor alpha 1D)
- AGAP11 (ArfGAP with GTPase domain, ankyrin repeat and PH domain 11)
- ALDH3A1 (aldehyde dehydrogenase 3 family member A1)
- APOBEC3F (apolipoprotein B mRNA editing enzyme catalytic subunit 3F)
- BARX2 (BARX homeobox 2)
- BLCAP (BLCAP apoptosis inducing factor)
- BMX (BMX non-receptor tyrosine kinase)
- C16orf86 (chromosome 16 open reading frame 86)
- C4BPB (complement component 4 binding protein beta)
- CACNB4 (calcium voltage-gated channel auxiliary subunit beta 4)
- CCDC190 (coiled-coil domain containing 190)
- CDH5 (cadherin 5)
- CES2 (carboxylesterase 2)
- CRACDL (CRACD like)
- CYMP (chymosin, pseudogene)
- CYP1B1-AS1 (CYP1B1 antisense RNA 1)
- DHH (desert hedgehog signaling molecule)
- DOK5 (docking protein 5)
- ECSCR (endothelial cell surface expressed chemotaxis and apoptosis regulator)
- EFNB1 (ephrin B1)
- ENTREP1 (endosomal transmembrane epsin interactor 1)
- FAT2 (FAT atypical cadherin 2)
- FBXL8 (F-box and leucine rich repeat protein 8)
- FGFBP2 (fibroblast growth factor binding protein 2)
- FNDC4 (fibronectin type III domain containing 4)
- FOXI1 (forkhead box I1)
- FOXL1 (forkhead box L1)
- FRMD8 (FERM domain containing 8)
- FZD4 (frizzled class receptor 4)
- GIMAP4 (GTPase, IMAP family member 4)
- GJB5 (gap junction protein beta 5)
- GKN2 (gastrokine 2)
- GNA14 (G protein subunit alpha 14)
- GPR4 (G protein-coupled receptor 4)
- GRIA1 (glutamate ionotropic receptor AMPA type subunit 1)
- GRK5 (G protein-coupled receptor kinase 5)
- GUK1 (guanylate kinase 1)
- HCAR1 (hydroxycarboxylic acid receptor 1)
- HSD17B2 (hydroxysteroid 17-beta dehydrogenase 2)
- HSPB3 (heat shock protein family B (small) member 3)
- HTR1D (5-hydroxytryptamine receptor 1D)
- HYAL4 (hyaluronidase 4)
- IFNE (interferon epsilon)
- IL13RA2 (interleukin 13 receptor subunit alpha 2)
- ITGA10 (integrin subunit alpha 10)
- JPH2 (junctophilin 2)
- KISS1 (KiSS-1 metastasis suppressor)
- KLF14 (KLF transcription factor 14)
- KRT14 (keratin 14)
- KRT5 (keratin 5)
- LDB2 (LIM domain binding 2)
- LGR6 (leucine rich repeat containing G protein-coupled receptor 6)
- LHX1 (LIM homeobox 1)
- LOC100128893
- LOC100505746
- LOC100507392
- LOC641467
- LOC643650
- LOC729296 (uncharacterized LOC729296)
- LOXL4 (lysyl oxidase like 4)
- LRRC8A (leucine rich repeat containing 8 VRAC subunit A)
- MEGF6 (multiple EGF like domains 6)
- MEOX2 (mesenchyme homeobox 2)
- MGARP (mitochondria localized glutamic acid rich protein)
- MGC12916 (uncharacterized protein MGC12916)
- MGP (matrix Gla protein)
- MIR646HG (MIR646 host gene)
- MMP28 (matrix metallopeptidase 28)
- MMRN1 (multimerin 1)
- MMRN2 (multimerin 2)
- MT1M (metallothionein 1M)
- MYCT1 (MYC target 1)
- NEK11 (NIMA related kinase 11)
- NEURL2 (neuralized E3 ubiquitin protein ligase 2)
- NMNAT2 (nicotinamide nucleotide adenylyltransferase 2)
- NRG2 (neuregulin 2)
- NTF3 (neurotrophin 3)
- NTRK2 (neurotrophic receptor tyrosine kinase 2)
- NTSR1 (neurotensin receptor 1)
- OR2H2 (olfactory receptor family 2 subfamily H member 2)
- P2RY2 (purinergic receptor P2Y2)
- PAK3 (p21 (RAC1) activated kinase 3)
- PALMD (palmdelphin)
- PAX7 (paired box 7)
- PCDH12 (protocadherin 12)
- PCDH20 (protocadherin 20)
- PEAR1 (platelet endothelial aggregation receptor 1)
- PFKFB2 (6-phosphofructo-2-kinase/fructose-2,6-biphosphatase 2)
- PLEKHG5 (pleckstrin homology and RhoGEF domain containing G5)
- PPM1F (protein phosphatase, Mg2+/Mn2+ dependent 1F)
- RANBP3L (RAN binding protein 3 like)
- ROBO4 (roundabout guidance receptor 4)
- RPL10 (ribosomal protein L10)
- RTL10 (retrotransposon Gag like 10)
- RXFP1 (relaxin family peptide receptor 1)
- SHE (Src homology 2 domain containing E)
- SLC13A4 (solute carrier family 13 member 4)
- SLC37A2 (solute carrier family 37 member 2)
- SLC38A4 (solute carrier family 38 member 4)
- SMR3B (submaxillary gland androgen regulated protein 3B)
- SNCG (synuclein gamma)
- SOX7 (SRY-box transcription factor 7)
- SPOCK3 (SPARC (osteonectin), cwcv and kazal like domains proteoglycan 3)
- SULT1B1 (sulfotransferase family 1B member 1)
- SUSD2 (sushi domain containing 2)
- SYT8 (synaptotagmin 8)
- TFF2 (trefoil factor 2)
- TMC7 (transmembrane channel like 7)
- TMEM204 (transmembrane protein 204)
- TNFRSF25 (TNF receptor superfamily member 25)
- TNNI2 (troponin I2, fast skeletal type)
- TP73 (tumor protein p73)
- TRPV4 (transient receptor potential cation channel subfamily V member 4)
- VIPR1 (vasoactive intestinal peptide receptor 1)
- WNT7A (Wnt family member 7A)
- ZNF341 (zinc finger protein 341)
- ZNF385D (zinc finger protein 385D)
- ZNF488 (zinc finger protein 488)

Gene set: HS766T PANCREAS
